Rubella virus strain Cendehill: curated Gene Ontology annotations
Source: UniProt-GOA
Evidence codes: ISS sequence or structural similarity

5'-3' RNA polymerase activity (molecular function, GO:0034062)
- Q9J6K9 (Non-structural polyprotein p200): enables, ISS

ATP hydrolysis activity (molecular function, GO:0016887)
- Q9J6K9: enables, ISS

ribonucleoside triphosphate phosphatase activity (molecular function, GO:0017111)
- Q9J6K9: enables, ISS

host cell Golgi membrane (cellular component, GO:0044178)
- Q9J6K8 (Structural polyprotein): located in, ISS

host cell cytoplasm (cellular component, GO:0030430)
- Q9J6K9: located in, ISS

host cell membrane (cellular component, GO:0033644)
- Q9J6K9: located in, ISS

host cell mitochondrion (cellular component, GO:0033650)
- Q9J6K8: located in, ISS

virion membrane (cellular component, GO:0055036)
- Q9J6K8: located in, ISS
